microRNA set: PRKAB2
Species: Homo sapiens
Database: miEAA, NPInter precursor

microRNAs (5):
hsa-mir-30c-1, hsa-mir-148b, hsa-mir-148a, hsa-mir-206, hsa-mir-29c
